# GOMF_U6_SNRNA_BINDING

Organism: Homo sapiens
Source: MSigDB 2026.2.Hs, GO molecular function

U6 snRNA binding

Members (14):
LSM8, TUT1, EIF5A, LSM4, RBM22, LSM2, PRPF8, LARP7, LSM3, LSM7, METTL16, SART3, DDX39B, PRPF4

Exact source: GO:0017070
